Organism: Mus musculus
Source: miEAA, GO Annotations indirect mature

microRNAs (3):
mmu-let-7b-5p, mmu-miR-340-5p, mmu-miR-149-5p

microRNA set: negative regulation of phosphatidylinositol 3-kinase activity (GO:0043553)
